Organism: Candida dubliniensis CD36
Source: Gene Ontology annotations
Aspect: molecular function
Evidence codes: IEA electronic annotation

Genes annotated directly (2):
- CD36_62700 (signal recognition particle subunit): enables, IEA
- CD36_86900 (signal recognition particle subunit): enables, IEA

GO term: 7S RNA binding
Binding to a 7S RNA, the RNA component of the signal recognition particle (SRP).
Identifier: GO:0008312
Parent terms: is a RNA binding
